GO term: ATF6-mediated unfolded protein response
Species: Mus musculus
Database: Gene Ontology annotations
Description: The series of molecular signals mediated by the endoplasmic reticulum membrane stress sensor ATF6 (activating transcription factor 6). Begins with activation of ATF6 in response to endoplasmic reticulum (ER) stress, and ends with regulation of a downstream cellular process, e.g. transcription. Under conditions of endoplasmic reticulum stress, ATF6 translocates to the Golgi where it is processed by proteases to release a cytoplasmic domain (ATF6f), which operates as a transcriptional activator of many genes required to restore folding capacity.
Identifier: GO:0036500
Synonyms: activating transcription factor 6 signaling in unfolded protein response; ATF6 branch of UPR; endoplasmic reticulum unfolded protein response; ATF6 signaling; UPR signaling by ATF6 stress sensor
Parent terms: is a ER-nucleus signaling pathway; is a endoplasmic reticulum unfolded protein response
Aspect: biological process
Evidence codes: IEA electronic annotation; ISO sequence orthology

Genes annotated directly (1):
- Manf (mesencephalic astrocyte-derived neurotrophic factor): involved in, IEA; ISO
